Organism: Homo sapiens
Source: GenCC gene-disease validity submissions

Genes (1):
- CNOT1 (CCR4-NOT transcription complex subunit 1): supportive (autosomal dominant, Orphanet) PMID:31006513

Disease: pancreatic agenesis-holoprosencephaly syndrome
Identifier: MONDO:0034142
